Disease: Alcohol Myopathy
Species: Homo sapiens
Database: Rat Genome Database disease ontology annotations
Description: Skeletal muscle dysfunction as a result of alcohol use disorder.
Identifier: DOID:9009207
Synonyms: Alcoholic myopathic syndrome; alcoholic myopathy; Alcoholic myositis
Parent terms: is a myopathy; is a Alcohol-Related Disorders
Evidence codes: ISO sequence orthology

Genes annotated directly (1):
- ATP2A1 (ATPase sarcoplasmic/endoplasmic reticulum Ca2+ transporting 1): ISO PMID:14506614
